Kinase: SGK2 (serum/glucocorticoid regulated kinase 2)
Organism: Homo sapiens
Source: KEA3, NetworKIN library
Content: substrates predicted by NetworKIN

Predicted substrates (10):
- KCNQ1 (potassium voltage-gated channel subfamily Q member 1)
- SLC1A6 (solute carrier family 1 member 6)
- NEDD4L (NEDD4 like E3 ubiquitin protein ligase)
- PDPK1 (3-phosphoinositide dependent protein kinase 1)
- TRPV5 (transient receptor potential cation channel subfamily V member 5)
- GRIK2 (glutamate ionotropic receptor kainate type subunit 2)
- KCNJ1 (potassium inwardly rectifying channel subfamily J member 1)
- SGK2 (serum/glucocorticoid regulated kinase 2)
- PDK1 (pyruvate dehydrogenase kinase 1)
- SLC9A3 (solute carrier family 9 member A3)
